combined oxidative phosphorylation deficiency 16
Mus musculus, Alliance of Genome Resources disease annotations

A combined oxidative phosphorylation deficiency that has material basis in homozygous or compound heterozygous mutation in the MRPL44 gene on chromosome 2q36.1.

Identifier: DOID:0111469
Synonyms: COXPD16; infantile hypertrophic cardiomyopathy due to MRPL44 deficiency
Parent terms: is a autosomal recessive disease; is a combined oxidative phosphorylation deficiency
Evidence codes: IEA electronic annotation

Associated genes (1):
- Mrpl44 (mitochondrial ribosomal protein L44): implicated via orthology, IEA based on MRPL3 (Sce), MRPL44 (Hsa)
